JHU-022
Homo sapiens, Enrichr library DepMap CRISPR GeneDependency CellLines 2023

Set type: genes whose CRISPR knockout reduces the fitness of a cancer cell line
Resource: https://depmap.org/

Genes (464):
ACAD9 ACOX1 ADAMTS3 ADSS2 AIFM1 ALG5 AMY2A ANGPTL5 ANKRD11 ANP32B AP3S1 APH1A ARHGAP11A ARHGEF2 ARHGEF5 ARHGEF7 ARNT ARPP19 ASNSD1 ATP23 ATP5ME ATP5MG ATP5MGL ATP5PF ATP5PO
ATP7A ATXN10 B3GAT3 B4GALT3 BAMBI BARD1 BCS1L BET1 BIRC2 BIRC6 BLTP1 BOLA3 BRD7 C17orf58 C1QBP C9orf78 CA5A CAB39 CACNB3 CACYBP CAD CANT1 CAPRIN1 CARM1 CBLN4
CCDC12 CCIN CDC42SE1 CDK6 CENPX CEP135 CEP95 CEPT1 CIMAP3 CKS2 CLCC1 CLPB CLPP CLPX CLTCL1 CMC1 CMIP CNOT9 COA3 COA5 COA6 COA7 COIL COQ2 COQ5
COX11 COX18 COX4I1 COX5B COX6C CRIPT CROCC CRYGD CS CSDE1 CSK CTDNEP1 CUL2 CYB5B CYC1 CYFIP1 DCAF15 DCP2 DCUN1D5 DDX28 DEFB129 DERL2 DHX29 DHX30 DMRTC2
DNAJA1 DNAJB6 DNAJC19 DPPA3 DROSHA DUXA DYNC2H1 EAF1 EARS2 EDC4 EEF1A1 EFR3A EGFR EHMT2 EIF1AY EIF3L EIF4E2 ELAVL1 ELOF1 ENO1 EPC2 ERBB2 ERBB3 ERLN ERP44
EXT1 EXT2 EXTL3 FAAP100 FAF2 FAM168A FAM25A FAM91A1 FAR2 FARS2 FASTKD5 FBXO42 FCGR1A FIS1 FOSL1 FOXK1 FOXM1 FUBP1 GADD45GIP1 GATC GFOD2 GGTLC1 GLRX5 GMNN GOLT1B
GPI GRAMD2B GRAP GRXCR2 GSDMB GSTM2 GTPBP10 H1-2 H2AC25 H2AC7 H2AC8 HIGD1A HIKESHI HK2 HLA-C HNRNPA1L2 HSBP1 HSD17B10 HSD17B12 HSF1 HSPA13 HUS1 ICE2 IDH3A IDI1
IFNAR2 IMMT IMPDH2 INTS10 INTS13 INTS4 JUNB KAT7 KCNK7 KGD4 KIF22 KLF5 KLHL11 KMT2D KMT2E KNTC1 KPNA6 KRAS KRT8 KRTAP17-1 KRTAP4-9 KRTAP5-1 KRTAP5-3 LAMTOR4 LARP4
LARS2 LCE1B LCE1F LCE2C LCE3A LENG8 LEO1 LIN9 LMNB1 LTAP1 MACIR MBTD1 MBTPS2 MCPH1 MEAF6 MED10 MED7 METTL17 MIMS1 MIX23 MMP27 MMP3 MMP8 MPHOSPH6 MPHOSPH8
MRE11 MRPL1 MRPL12 MRPL13 MRPL14 MRPL15 MRPL16 MRPL17 MRPL18 MRPL19 MRPL20 MRPL22 MRPL23 MRPL24 MRPL28 MRPL3 MRPL30 MRPL40 MRPL44 MRPL46 MRPL47 MRPL48 MRPL50 MRPL51 MRPL52
MRPL54 MRPL58 MRPL9 MRPS15 MRPS17 MRPS18B MRPS18C MRPS2 MRPS25 MRPS26 MRPS27 MRPS28 MRPS31 MRPS33 MRPS35 MRPS6 MRPS7 MS4A6A MSL1 MTRF1 MTRF1L MYBL2 MYL6 NACA2 NAMPT
NASP NCKAP1 NDE1 NDUFA1 NDUFA10 NDUFA13 NDUFA2 NDUFA5 NDUFA6 NDUFA8 NDUFAF4 NDUFAF7 NDUFB1 NDUFB2 NDUFB4 NDUFB6 NDUFB8 NDUFC1 NDUFS1 NDUFS2 NDUFV1 NFATC2IP NFE2L2 NGRN NIT2
NKAPD1 NME2 NME6 NPEPPS NPM1 NRBF2 NSMCE1 NSMCE2 NSMCE4A NSRP1 NUP35 NXT1 OLA1 P2RY6 PAK2 PALB2 PAPOLA PARL PARS2 PDCD10 PDCD6 PDCL2 PDS5A PDSS1 PDZD4
PDZD9 PEX1 PEX13 PGAP6 PHTF1 PIGO PITRM1 PKN2 PLEKHB1 POLR1G POLR2M PPCDC PPCS PPIH PPP4R3A PPP6C PRORP PRRC2A PTCD1 PTDSS1 PTGES3 PTK2 PTRH2 PTTG1 PYURF
QRSL1 RAB11A RAB6A RAF1 RALBP1 RARS2 RBIS RBM10 RBM15 RBM18 RBM5 RBSN RCC1L RELA RFC1 RGL4 RGP1 RGS13 RIT1 RPL13A RPL15 RPL21 RPL23A RPL35A RPL36A
RPL6 RPL7L1 RPP25L RPS10 RPS2 RPSA RRAGA RRAGC RRAS2 RRN3 RRP36 RSPH9 RTN4IP1 SCAF1 SCNM1 SEPHS2 SFTA2 SHC1 SHLD2 SLC25A5 SLC4A7 SLIRP SMCHD1 SMG1 SMIM7
SMURF2 SNRNP48 SNRPA SNRPD3 SOWAHC SPRR1B SREBF2 SSBP1 SSX5 STAG2 STEEP1 SUMO2 SVBP TBL1XR1 TEAD3 TEPSIN TIGD1 TIMM17A TIMM50 TIMM8A TLCD4 TMEM11 TMEM123 TMEM167A TMT1A
TOR1AIP2 TP63 TPCN2 TPRA1 TRMT11 TRMT6 TRUB2 TSC22D2 TSGA10 TSLIG3B TUBG2 TUFM UBA6 UBC UBE2V1 UBE2W UBR5 UCHL5 UMPS UQCC1 UQCRB UQCRQ USE1 USP30 UTP14A
WARS2 WDR36 WDR70 XAGE3 YAP1 YME1L1 YWHAZ ZC3H13 ZDHHC18 ZNF143 ZNF236 ZNF273 ZNF486 ZRANB2
